GO term: GTPase activity
Species: Macaca mulatta
Database: Gene Ontology annotations
Description: Catalysis of the reaction: GTP + H2O = GDP + H+ + phosphate.
Identifier: GO:0003924
Parent terms: is a ribonucleoside triphosphate phosphatase activity
Child terms with annotated genes: G protein activity (144); GTPase-dependent fusogenic activity (5)
Aspect: molecular function
Evidence codes: IBA biological aspect of ancestor; IEA electronic annotation; ISS sequence or structural similarity

Genes annotated directly (2):
- SRP54 (signal recognition particle 54): contributes to, IBA; IEA | enables, IEA
- DNM1L (dynamin 1 like): enables, IEA; IBA; ISS

Genes annotated directly: enables, IEA (165):
A0A1D5Q7H3, A0A1D5QZ85, A0A5F7ZLK1, ABCE1, ARF1, ARF3, ARF4, ARF5, ARF6, ARHGDIB, ARL1, ARL10, ARL11, ARL13A, ARL13B, ARL14, ARL15, ARL16, ARL2, ARL3, ARL4A, ARL4C, ARL4D, ARL5A, ARL5B,
ARL6, ARL8A, ARL8B, ARL9, CBWD3, CRYBG3, DAP3, DAPK1, DDX3X, DIRAS1, DRG1, DRG2, EEFSEC, EHD1, EHD2, EHD3, EHD4, EIF2S3, EIF5B, ENTPD7, FKBP11, GBP1, GBP2, GCH1, GEM,
GIMAP7, GNA11, GNA12, GNA13, GNA14, GNA15, GNAI1, GNAI2, GNAI3, GNAL, GNAO1, GNAQ, GNAT1, GNAT2, GNAT3, GNAZ, GNB1, GNL2, GNL3L, GTPBP1, GTPBP2, GTPBP3, GTPBP6, GTPBP8, GUF1,
KAT2A, LOC114675552, LOC694289, LOC695158, LOC709254, LRRK1, LRRK2, MFHAS1, MMUT, MTG1, MTIF2, NKIRAS1, NKIRAS2, NLRP10, NOA1, PPM1J, RAB10, RAB12, RAB13, RAB15, RAB27A, RAB29, RAB30, RAB3A, RAB3B,
RAB3C, RAB3D, RAB40A, RAB40AL, RAB40B, RAB40C, RAB43, RAB5C, RAB6A, RAB7A, RAB7B, RAB8A, RAB8B, RAB9A, RAB9B, RABL3, RABL6, RASD1, RASD2, RASL10A, RASL10B, RASL11A, RASL11B, REM1, REM2,
RERGL, RGS1, RGS10, RGS11, RGS12, RGS13, RGS14, RGS16, RGS17, RGS18, RGS19, RGS2, RGS20, RGS21, RGS3, RGS4, RGS5, RGS6, RGS7, RGS8, RGS9, RHOA, RHOB, RHOC, RRAD,
SLC41A1, SRL, TBCC, TPPP, TRIM23, TUBB, TUBB1, TUBB2B, TUBB3, TUBB4A, TUBB4B, TUBB6, TUBE1, TUFM, URGCP

Genes annotated directly: enables, IEA; IBA (67):
RAB18, CDC42, RAB4A, GSPT1, RAB23, RHOU, RAP1B, KRAS, RHOF, RAC2, RAB11B, AGAP1, RAB19, RHOT2, RIT2, RRAGD, MX2, GBP7, HBS1L, RAB1B, GFM2, RAB1A, CRACR2A, RAB37, MX1,
GPN1, RAB4B, RHOD, ATL3, RAB2A, RAC1, SAR1A, IFT27, EFL1, GNL1, MFN2, RRAS, ATL1, RALA, RAB35, EEF1A2, RERG, HRAS, RAB2B, SAR1B, RAB24, MFN1, RAP2A, RHOT1, RIT1,
RAB31, ATL2, EFTUD2, AGAP2, RAB28, ARFRP1, RABL2B, RAC3, DNM2, RASL12, RAB11A, OPA1, RHEB, GFM1, RAB22A, RAB26, DNM1

Genes annotated directly: enables, IBA; IEA (67):
RAB32 GTPBP10 RAB33A RNF112 RAB41 EEF2 MMAA RAB34 RAB21 RHOBTB2 NUGGC GPN3 DIRAS2 RRAGC RAB6B RAN DNM3 RAB39A RAB5B RHEBL1 GPN2 RAB20 RAB36 NRAS EEF1A1
RND2 GTPBP4 GBP3 DIRAS3 A0A5K1VB26 RND3 RHOH RASEF A0A5F7ZJN7 RAB14 RAB33B RAP2B LOC114669717 RAB27B RRAS2 RAP1A RAB42 MRAS LOC100425937 GBP6 RHOQ DNAJC27 CPLANE2 RHOBTB1 RAB38
RRAGA RND1 SRPRA ERAS LSG1 RHOV A0A5F7Z736 RAB5A RAB44 RAB25 RAP2C RHOJ RALB RHOG RAB17 MTG2 RAB39B

Genes annotated directly: enables, IBA (25):
- SEPTIN14 (septin 14)
- F6SX23
- TBC1D10B (TBC1 domain family member 10B)
- LOC100428304 (GTPase IMAP family member 1-like)
- SEPTIN8 (septin 8)
- LOC698796 (arf-GAP with GTPase, ANK repeat and PH domain-containing protein 5-like)
- SEPTIN4 (septin 4)
- SEPTIN10 (septin 10)
- TSR1 (TSR1 ribosome maturation factor)
- GIMAP6 (GTPase, IMAP family member 6)
- SEPTIN5 (septin 5)
- RRAGB (Ras related GTP binding B)
- GIMAP2 (GTPase, IMAP family member 2)
- GIMAP8 (GTPase, IMAP family member 8)
- A0A5F7Z9F9
- SEPTIN3 (septin 3)
- GIMD1 (GIMAP family P-loop NTPase domain containing 1)
- GIMAP1 (GTPase, IMAP family member 1)
- IFT22 (intraflagellar transport 22)
- A0A5F8A3D7
- SEPTIN12 (septin 12)
- GIMAP5 (GTPase, IMAP family member 5)
- SEPTIN9 (septin 9)
- SEPTIN7 (septin 7)
- GIMAP4 (GTPase, IMAP family member 4)

Further genes annotated to more specific terms (10):
- GNG3 (G protein subunit gamma 3)
- GNG2 (G protein subunit gamma 2)
- GNG7 (G protein subunit gamma 7)
- GNG12 (G protein subunit gamma 12)
- GNGT1 (G protein subunit gamma transducin 1)
- ANXA7 (annexin A7)
- GNG5 (G protein subunit gamma 5)
- ADRB3 (adrenoceptor beta 3)
- GNG4 (G protein subunit gamma 4)
- GNG11 (G protein subunit gamma 11)
